TGFB1I1
Homo sapiens, Harmonizome dataset Pathway Commons Protein-Protein Interactions

transforming growth factor beta 1 induced transcript 1. This gene encodes a coactivator of the androgen receptor, a transcription factor which is activated by androgen and has a key role in male sexual differentiation. The encoded protein is thought to regulate androgen receptor activity and may have a role to play in the treatment of prostate cancer. Multiple transcript variants encoding different isoforms have been found for this gene. [provided by RefSeq, Sep 2009] (NCBI Entrez Gene Database, 7041)

Link: http://www.ncbi.nlm.nih.gov/gene/7041
Set type: interacting protein
Association: protein-protein associations from low-throughput or high-throughput protein-protein interaction data
Measurement: association by data aggregation

Genes (47):
AR, CBLB, CBLC, CCNA1, CD84, CDKN2B, CRKL, CSK, DAPP1, EP300, FKBP1A, FYN, GIT1, GIT2, GP1BB, GP6, HIPK3, HSPB1, HSPB2, INPP5D, ITGA4, ITGB1, MAPK15, NCF1, NEDD4L,
NR3C1, PECAM1, PLA2G3, PLEKHH2, PTK2, PTK2B, PTPN12, PTPN18, PXN, SDC4, SH2D1B, SLC6A3, SMAD3, SMAD4, SMAD7, SVIL, TGFBR2, TRAF4, UBC, UBQLN4, VCL, VHL
